Organism: Homo sapiens
Source: Enrichr library Rummagene transcription factors
Set type: gene sets mined from supplementary tables of open-access papers
Resource: https://rummagene.com/

Genes (120):
KLF4, CIITA, LILRA1, SIGLEC24P, PHF21A, LGALS9C, SMARCD3, LPCAT2, MARCKS, VAMP3, MYCL, MAPKAPK3, CLMN, CNDP2, RP2, RTN1, RAB24, RNPEP, NAGK, P2RX7, EPB41L3, PILRB, FES, SLC16A3, ZNF710,
ARHGEF40, KYNU, CIDEB, CD33, HMOX1, SPOPL, ADAMTSL4, GCH1, IER5, LEPROT, LILRA3, LGALS9, LGALS9B, KIF13A, SRC, SUSD1, B4GALT5, SHTN1, GNB4, SLC2A14, SLC27A3, NIBAN2, ITPRIPL2, DENND1A, SEMA4A,
PLAGL2, WDFY3, JUP, RCBTB2, CYBRD1, BMF, CD1D, ARHGAP31, LGALS3, OSCAR, NDUFS1, STX7, DUSP3, GLB1, TLR5, SIGLEC6, SLC24A4, PLXDC2, MAFB, IFIT3, TNS3, CREG1, ARHGAP26, SIGLEC1, LILRA4,
LTBR, SLC43A2, NLRP12, DAPK1, HK2, SCARB2, HHEX, YBX3, ANKRD50, KDM1B, BTK, LILRB2, ALDH3B1, WSB2, LILRB5, ALDH1A1, DAPP1, SLC20A1, SLC8A1, TLR7, CEBPA, FGD4, LILRB1, MS4A14, LILRA6,
TBXAS1, BRI3, SCRN1, ETV6, NDST1, KCNE3, SIGLECL1, PLSCR1, HLA-DMA, DOK3, LGALS2, RIN2, SLC2A3, NUDT16, LILRA2, MYCLP1, NOD2, NLRC4, PEA15, ADGRE1

Gene list: PMC3728595-srep02327-s1.pdf-1622-AHR AHR
Study: PMC3728595
